Relations of Homo sapiens CPD in MSigDB transcription factor motif sets, through Pathway Commons

CPD has its expression controlled by POU2F1; RELA; SP1.